Aminopeptidase (AMP)
Therapeutic Target Database, clinical trial target



Drugs by highest clinical status
Phase 2: CHR-2797 (inhibitor)
